Gene set: H3K36me3_small intestine_mm9_1
Species: Mus musculus (genes given as human orthologs)
Database: Harmonizome dataset ENCODE Transcription Factor Binding Site Profiles
Set type: transcription factor binding site profile
Association: gene-transcription factor binding site profile associations by binding of transcription factor near transcription start site of gene in cell line
Measurement: transcription factor DNA-binding by ChIP-seq

Genes (1413):
AARS2, ABCA7, ABCB1, ABCB6, ABCC2, ABCF3, ABHD16A, ABT1, ACACA, ACADS, ACKR4, ACOT8, ACRBP, ACTB, ACTG1, ACTMAP, ACTR8, ACY3, ADAM1A, ADAT1, ADCY10, ADCY4, ADGRL2, ADPRHL1, AFG3L2,
AGBL2, AHSA1, AIFM3, AIP, AIRN, ALDOB, ALG11, ALKBH4, ALKBH7, ALPI, ALYREF, AMDHD2, AMH, AMIGO1, AMIGO3, AMOT, ANAPC1, ANAPC11, ANAPC2, ANAPC5, ANGPTL3, ANGPTL7, ANGPTL8, ANKRD49, ANKRD61,
ANPEP, AOC2, APBA3, APBB3, APOA1, APOA4, APOM, ARAF, ARF5, ARF6, ARFGAP3, ARFIP2, ARHGAP23, ARHGAP5, ARHGEF2, ARID3B, ARID4A, ARL2BP, ARL4D, ARL6IP4, ASH1L, ASTL, ATAT1, ATF6B, ATG4D,
ATP1A1, ATP5F1A, ATP5F1B, ATP5F1E, ATP5MC3, ATXN7L3B, AURKAIP1, B3GALT4, B3GAT3, B3GNT8, B3GNT9, B4GALNT1, B4GALT2, B4GALT3, B4GALT5, B4GALT7, BABAM1, BAIAP2L2, BAX, BBS1, BCAT2, BHLHA15, BICRA, BICRAL, BIRC2,
BIRC3, BKGD, BLOC1S2, BOLA2, BOLA3, BRD8, BRICD5, BRK1, BRWD1, BSCL2, BTF3, C11orf42, C11orf68, C11orf71, C16orf54, C18orf32, C19orf53, C19orf67, C1orf226, C1orf35, C1orf52, C1orf74, C1QTNF12, C20orf173, C2orf68,
C3orf62, C6orf136, C6orf47, C9orf78, CA9, CACNA1C, CACNA1D, CALM1, CALR, CAPN15, CAPN3, CASC3, CASP4, CATSPER4, CATSPERH, CBR1, CBX5, CCDC154, CCDC157, CCDC186, CCDC51, CCDC62, CCDC78, CCDC97, CCNL1,
CCNL2, CCT8, CD2BP2, CD68, CDC42EP5, CDCA3, CDH17, CDK2AP2, CDK4, CDK7, CDK9, CDKN1B, CDO1, CDON, CDT1, CEACAM1, CEBPZ, CEL, CENATAC, CEP135, CEP192, CETN3, CFAP119, CFAP141, CFAP210,
CFAP53, CFAP97, CFL1, CFL2, CFLAR, CHCHD1, CHD2, CHD8, CHEK2, CHERP, CHKB, CHML, CHMP2A, CHTOP, CIDEB, CITED2, CIZ1, CKAP5, CKB, CLASRP, CLDN15, CLDN20, CLDN25, CLHC1, CLIC3,
CLIC5, CLINT1, CLP1, CMYA5, CNIH2, CNOT2, CNOT7, CNPY2, CNTF, COMMD5, COPB1, COQ4, CORO2A, COX15, COX5B, COX6A1, COX6B1, COX7A1, COX7C, COX8A, COX8BP, CPEB4, CPNE9, CPS1, CPSF7,
CPT1B, CRAMP1, CREB3, CREBZF, CRYBG2, CRYBG3, CRYGS, CS, CSNK1A1, CSNK2B, CSTB, CSTF2T, CTRL, CTU2, CTXN1, CUL7, CUL9, CUTC, CXCL16, CXCR6, CYBA, CYP26C1, DAPK3, DAZAP2, DBR1,
DCAF11, DCAF12, DCDC2B, DCXR, DDAH2, DDI2, DDIT4, DDT, DDX24, DDX41, DDX5, DDX52, DENR, DEPP1, DIAPH1, DISP2, DLGAP5, DNAAF2, DNAH10, DNAJB14, DNAJB3P, DNAJB7, DNAJC14, DNAJC22, DNAJC9,
DNASE1, DND1, DOK3, DPP4, DQX1, DRAP1, DTX3L, DTYMK, DUSP1, DUSP2, DVL2, DYNLL1, DYNLT4, E2F4, ECI1, ECM1, EDRF1, EEF1A1, EEF1B2, EGFL8, EGR1, EID3, EIF1, EIF1AD, EIF1AX,
EIF2A, EIF2B1, EIF2B2, EIF3G, EIF3I, EIF3L, EIF4A2, EIF4EBP3, EIF4G1, EIF4G2, EIF6, ELF1, ELF2, ELMO3, ELOF1, EMC9, EME2, EML3, EMSY, ENTPD7, ENTR1, ENTREP3, ERGIC3, ERLIN1, ERLN,
ESPNL, ESS2, ETV3, EXOC8, EXOSC3, EXOSC6, EXOSC9, F2RL2, FABP1, FABP2, FAM174C, FAM187B, FAM194C, FAM32A, FARP2, FAT1, FAU, FBRS, FBXL12, FCER1G, FERMT3, FGF22, FIGNL2, FIRRM, FIZ1,
FLOT1, FMO4, FOS, FOXP1, FOXRED1, FPGT, FRMD8, FSCN3, FTL, GABARAP, GABARAPL2, GADD45A, GADD45B, GADD45G, GALE, GALNT4, GANC, GAPDH, GARRE1, GAS5, GATAD2B, GCN1, GCNT7, GDA, GDI1,
GET3, GGT1, GHRL, GID8, GJC2, GLB1L, GLCE, GLRX, GMIP, GNB5, GNRH1, GOLGA1, GOLGB1, GP1BB, GPAA1, GPANK1, GPN2, GPR107, GPR151, GPR18, GPR21, GPR35, GPS1, GPS2, GPX1,
GRAMD1B, GRIN2C, GSDMD, GSTO2, GSTP1, GTF2F1, GTF2H3, GTPBP6, GUCA2A, GUCA2B, GZMM, H1-6, H2AX, H3-3B, HAPSTR1, HDAC11, HDAC4, HEATR3, HECTD3, HECTD4, HES1, HGH1, HINT1, HLA-A, HLA-DQA1,
HLA-E, HLA-F, HMCES, HMG20B, HMGB2, HMGN2, HMGXB3, HNRNPA0, HNRNPA1, HNRNPA3, HNRNPDL, HNRNPH1, HNRNPL, HSCB, HSD17B8, HSF4, HSF5, HSP90AA1, HSP90B1, HSPA13, HSPA5, HSPA8, HSPB6, HSPD1, HSPE1,
HTATSF1, HTR2B, HTRA4, HYLS1, HYPK, ID1, ID3, IDE, IDH3B, IFFO1, IFI27L1, IFI35, IFNGR1, IGBP1, IGFLR1, IGSF6, IK, IL10RB, IL11RA, IL17C, IL17RC, IL18BP, IL20RB, IMPDH2, INO80,
INO80E, INPP5E, INSL3, INTS1, INTS5, IP6K2, IPMK, IPO4, IRAK1, IRF2BP2, IRF9, IRGQ, ITGA10, ITGB1BP2, JAML, JMJD7, JMJD8, JUN, JUNB, KAT2A, KAZN, KBTBD7, KCNJ13, KCNJ14, KCNK7,
KCNQ1OT1, KCNRG, KDM6B, KHDC4, KIAA0753, KIAA2013, KIF14, KIF20A, KIF23, KIF4A, KLC4, KLF2, KLF5, KLHL9, KRI1, KRT10, KRT19, KRT8, KTN1, LAMP2, LAT2, LCAT, LCOR, LCT, LDHAL6B,
LDLRAD1, LEAP2, LENEP, LENG9, LGALSL, LIMD1, LIME1, LMAN2, LMLN, LOC100130705, LOC102288414, LOC646862, LOC648044, LPAR2, LPGAT1, LRP10, LRRIQ3, LRRTM2, LRSAM1, LSM10, LSM7, LSMEM1, LSR, LTBR, LTN1,
LY6G5B, LYPD8, LYSMD4, MAB21L2, MAF, MAML1, MAN2C1, MAP2K2, MAP3K13, MAPDA, MAPKAP1, MARCHF7, MARVELD2, MAX, MCL1, MCRS1, MCTS2, MDM2, MDP1, MEAF6, MED11, MED12, MED23, MED25, MERTK,
METTL18, METTL27, MFNG, MGAM, MGAT2, MGAT4A, MICAL2, MID2, MIR103A1, MIR103A2, MIR106B, MIR107, MIR1224, MIR1249, MIR126, MIR128-1, MIR1306, MIR140, MIR142, MIR143, MIR144, MIR147A, MIR150, MIR15A, MIR16-1,
MIR17, MIR17HG, MIR182, MIR185, MIR186, MIR18A, MIR192, MIR194-1, MIR194-2, MIR195, MIR199B, MIR19A, MIR200A, MIR200B, MIR20A, MIR21, MIR215, MIR219A2, MIR22, MIR22HG, MIR23A, MIR23B, MIR24-1, MIR24-2, MIR25,
MIR26B, MIR27A, MIR27B, MIR2861, MIR29A, MIR29C, MIR301A, MIR302A, MIR302B, MIR302C, MIR302D, MIR3064, MIR30A, MIR30B, MIR30D, MIR30E, MIR31, MIR32, MIR324, MIR326, MIR328, MIR331, MIR367, MIR374C, MIR421,
MIR429, MIR451A, MIR497, MIR664A, MIR671, MIR7-1, MIR718, MIR761, MIR802, MIR877, MIR92A1, MIR93, MIR98, MIRLET7D, MIRLET7G, MKNK2, MLF2, MMP14, MPP4, MPZL2, MRPL12, MRPL17, MRPL18, MRPL22, MRPL24,
MRPL28, MRPL32, MRPL49, MRPL51, MRPL52, MRPL53, MRPL9, MRPS18B, MRPS2, MRPS21, MRPS34, MSANTD4, MSH4, MSMP, MSS51, MTARC1, MTERF4, MTRF1L, MUL1, MVP, MYBBP1A, MYDGF, MYG1, MYL12B, MYO15A,
MYO18A, MYO1A, NAA10, NABP2, NADK, NAP1L5, NAPRT, NAT2, NCAPD2, NCKIPSD, NCOR1, NDOR1, NDST2, NDUFA1, NDUFA12, NDUFA3, NDUFA7, NDUFAF3, NDUFAF7, NDUFB8, NDUFS1, NDUFS5, NDUFS8, NDUFV1, NDUFV3,
NELFB, NEMF, NEU1, NFKBID, NGDN, NHERF1, NHERF4, NIF3L1, NKIRAS1, NKIRAS2, NLGN3, NLRC5, NLRP6, NLRP9, NME2, NNAT, NOM1, NOP2, NOXRED1, NPB, NPC1L1, NPFF, NPLOC4, NPM3, NR3C1,
NRAS, NRBP2, NRN1L, NSD2, NSD3, NSUN2, NSUN5, NUDT17, NXF1, OAZ1, ODAD1, OGG1, OLFML3, OMP, ORMDL2, OSBPL10, OSBPL7, OTUD6B, OVCA2, OXA1L, PACS1, PAGR1, PARN, PARP9, PCBP1,
PCBP2, PCGF1, PCIF1, PCK1, PCNA, PCP2, PCYT2, PDCD2, PDCD6, PDE6G, PDF, PDGFB, PDHB, PDRG1, PDZD11, PELO, PEX5, PGGT1B, PHB1, PHF11, PHF23, PHF5A, PHIP, PHKG1, PHOSPHO2,
PIBF1, PIGC, PIGO, PIK3CA, PITPNM1, PLA2G4B, PLAC8, PLCB3, PLCE1, PLEKHA4, PLEKHA7, PLIN2, PLP2, PLRG1, PMCH, PMPCA, PMPCB, PNKD, PNLDC1, PNMA1, PNN, PNPLA6, PNRC2, POFUT4, POLDIP2,
POLDIP3, POLG, POLG2, POLR1H, POLR2A, POLR2C, POLR2K, POU2AF3, POU6F1, PPDPF, PPIL4, PPIP5K1, PPOX, PPP1R10, PPP1R14B, PPP1R15A, PPP1R35, PPP4R1, PPT2, PRAF2, PRAMEF8, PRAP1, PRDX2, PRDX3, PREB,
PRELID1, PRICKLE3, PRKRIP1, PRPF40A, PRR13, PRR14, PRR15, PRR15L, PRR22, PRSS48, PRSS53, PSD3, PSMA2, PSMA4, PSMB4, PSMB5, PSMB6, PSMB8, PSMC1, PSMC3IP, PSMC5, PSMD13, PSMD6, PSME2, PSME3,
PSMG3, PSPN, PTGER4, PTK7, PTRH1, PTTG1, PURB, PWP2, QARS, QTMAN, R3HDM2, RAB24, RAB7A, RAB8A, RABAC1, RACK1, RAD23A, RAD9A, RAN, RANBP1, RAPGEFL1, RBCK1, RBM15, RBM15B, RBM22,
RBM3, RBM42, RBM4B, RBM7, RBP2, RCCD1, RDH13, RDH5, RECQL5, REEP2, REG3A, REP15, RESF1, REX1BD, RFC3, RFK, RFLNB, RFNG, RGL2, RHBDL1, RHOF, RIC8A, RILP, RIN1, RING1,
RINT1, RLF, RNF123, RNF151, RNF166, RNF181, RNF40, RNF6, RNPC3, RNPS1, ROGDI, ROPN1L, RPF2, RPH3AL, RPL10, RPL10A, RPL12, RPL13, RPL14, RPL15, RPL17, RPL18, RPL19, RPL21, RPL22L1,
RPL23, RPL23A, RPL24, RPL26, RPL27A, RPL28, RPL29, RPL3, RPL30, RPL32, RPL35, RPL36AL, RPL37A, RPL39, RPL8, RPLP0, RPLP2, RPS10, RPS11, RPS12, RPS13, RPS15, RPS15A, RPS16, RPS18,
RPS19, RPS2, RPS20, RPS21, RPS24, RPS25, RPS26, RPS27, RPS27A, RPS27L, RPS28, RPS3A, RPS4X, RPS5, RPS6, RPS6KB2, RPS7, RPS8, RPS9, RPSA, RRBP1, RRH, RRP1, RRP36, RSPH6A,
RSPH9, RTRAF, S100A16, SACK1B, SACK1E, SAFB, SAFB2, SAMD10, SAP25, SAP30BP, SARNP, SBDS, SCAMP3, SCARF1, SCARNA10, SCARNA13, SCARNA2, SCARNA6, SCARNA8, SCARNA9, SCO2, SCRIB, SCYL1, SCYL3, SDHAF2,
SDHD, SEC61A1, SECISBP2, SELENOI, SEPHS2, SEPSECS, SERINC3, SERP1, SERPINB1, SERPINC1, SERPIND1, SERPINF2, SF3A1, SF3A3, SF3B2, SF3B4, SFN, SGPL1, SH3D19, SHANK2, SHFL, SIPA1L2, SIRT3, SIRT4, SIRT5,
SLC17A9, SLC20A1, SLC25A2, SLC25A5, SLC26A6, SLC35A2, SLC35A4, SLC35B1, SLC35E2A, SLC38A6, SLC39A1, SLC39A2, SLC39A3, SLC39A5, SLC3A2, SLC43A2, SLC44A4, SLC46A3, SLC50A1, SLC5A1, SLC5A5, SLC61A1, SLC6A19, SLC7A8, SLC7A9,
SLC9A3, SLFNL1, SLX1B, SLX4, SLX9, SMARCAD1, SMG8, SMIM22, SMIM24, SMNDC1, SNAPC4, SNAPC5, SNHG1, SNHG12, SNHG5, SNHG6, SNHG8, SNHG9, SNIP1, SNORA15, SNORA16A, SNORA17A, SNORA17B, SNORA19, SNORA20,
SNORA21, SNORA23, SNORA24, SNORA26, SNORA28, SNORA2B, SNORA2C, SNORA30, SNORA31, SNORA33, SNORA36B, SNORA3A, SNORA41, SNORA44, SNORA52, SNORA5C, SNORA61, SNORA62, SNORA64, SNORA65, SNORA68, SNORA69, SNORA70, SNORA74A, SNORA75,
SNORA78, SNORA7A, SNORA81, SNORD100, SNORD103C, SNORD11, SNORD110, SNORD111, SNORD12, SNORD123, SNORD15B, SNORD17, SNORD19, SNORD1A, SNORD1B, SNORD1C, SNORD2, SNORD22, SNORD23, SNORD32A, SNORD33, SNORD34, SNORD35A, SNORD35B, SNORD37,
SNORD38A, SNORD42A, SNORD42B, SNORD43, SNORD45B, SNORD47, SNORD4A, SNORD52, SNORD53, SNORD55, SNORD57, SNORD58B, SNORD65, SNORD66, SNORD67, SNORD68, SNORD69, SNORD7, SNORD70, SNORD71, SNORD72, SNORD73A, SNORD73B, SNORD8, SNORD82,
SNORD83B, SNORD87, SNORD88A, SNORD88C, SNORD89, SNORD90, SNORD91A, SNORD92, SNORD93, SNORD95, SNORD96A, SNORD99, SNRPA, SNX19, SNX20, SNX25, SNX6, SOX15, SPACA4, SPAG1, SPATA25, SPHK2, SPIB, SPINT2, SPMAP1,
SPMIP10, SPPL2B, SPRTN, SPRYD4, SPSB2, SRA1, SREBF1, SREK1, SRPRA, SRRD, SRSF2, SRSF3, SRSF5, SRSF6, SSNA1, SSR2, STAC3, STARD3, STAT1, STK11, STK16, STK35, STOML2, STRAP, STRBP,
STX5, STYK1, SULT1A1, SUMF2, SUPT16H, SVIL, SYF2, SYNPO, SYNRG, SYT5, SYTL1, TAF1C, TAF1D, TAF7, TAF8, TAP2, TAPBP, TARS2, TBC1D13, TBX3, TCN2, TCP1, TDRD7, TEN1, TENT5D,
TERB1, TERF2, TFDP1, TFIP11, TGFBR3L, TGOLN2, THUMPD1, TIGD3, TIMM10B, TIMM8B, TINF2, TLCD1, TLCD2, TLN1, TM2D3, TMA7, TMC4, TMED2, TMED4, TMED9, TMEM106A, TMEM134, TMEM14C, TMEM150B, TMEM179B,
TMEM185B, TMEM190, TMEM203, TMEM209, TMEM219, TMEM223, TMEM230, TMEM234, TMEM33, TMEM41A, TMEM79, TMEM81, TMEM86B, TMEM87A, TMEM88, TMEM89, TMOD4, TMSB4X, TMX2, TNFRSF18, TNFRSF4, TNFSF13, TNK1, TOB1, TOMM22,
TOMM40, TOMM5, TOR1AIP2, TP53BP1, TP53TG5, TPI1, TPT1, TRAK1, TRAPPC14, TRAPPC4, TRIM28, TRIM39, TRIM62, TRIM65, TRMT1, TRMT13, TRMT44, TRMT5, TRPC1, TRUB2, TSFM, TSLIG3C, TSSC4, TSSK2, TSSK3,
TSTD1, TTI1, TTLL5, TUBB4B, TUSC2, TUT1, TUT7, TXK, TXN2, TXNDC17, UBA52, UBALD2, UBAP1L, UBC, UBE2D3, UBE2D4, UBE2Q1, UBE2S, UBL4A, UBQLN2, UBXN6, UCK1, UGT1A3, UGT1A6, ULK3,
UQCRC1, UQCRQ, URB2, USB1, USP20, USP21, UTP20, UTRN, VAPB, VASN, VDAC2, VMA12, VPS11, VPS13D, VPS51, VPS52, WAC, WASHC3, WBP1, WBP4, WDR13, WDR45, WFIKKN1, WIPF3, WNK4,
XKR8, YIF1A, YKT6, YOD1, YPEL3, YTHDF2, YY2, ZBTB11, ZBTB22, ZBTB38, ZBTB6, ZC2HC1B, ZC3H12A, ZC3H18, ZDHHC9, ZFAND4, ZFP36, ZFP36L2, ZFYVE9, ZGLP1, ZKSCAN7, ZMYND15, ZNF281, ZNF287, ZNF319,
ZNF513, ZNF652, ZNF654, ZNF740, ZNF768, ZNF791, ZNFX1, ZNHIT2, ZRANB1, ZRSR2, ZSCAN25, ZSWIM1, ZUP1
